# MHC class II protein binding

Organism: Gallus gallus
Source: Gene Ontology annotations
Aspect: molecular function
Evidence codes: IBA biological aspect of ancestor; IDA direct assay; IEA electronic annotation

Binding to a major histocompatibility complex class II molecule; a set of molecules displayed on cell surfaces that are responsible for lymphocyte recognition and antigen presentation.

Genes annotated directly (4):
- CD74 (CD74 molecule): enables, IEA; IBA
- CD81 (CD81 molecule): enables, IEA
- LAG3 (lymphocyte activating 3): enables, IEA
- MIF (macrophage migration inhibitory factor): enables, IDA PMID:25086294

Identifier: GO:0042289
Synonyms: major histocompatibility complex class II binding
Parent terms: is a MHC protein binding
Child terms with annotated genes: MHC class II protein binding, via antigen binding groove (1)
